Organism: Homo sapiens
Source: Enrichr library DepMap WG CRISPR Screens Sanger CellLines 2019
Set type: genes whose CRISPR knockout reduces the fitness of a cancer cell line
Resource: https://depmap.org/

Genes (336):
WDR7, NACA, FAM50A, MED24, RTCB, ARFRP1, PNISR, NELFE, POMZP3, GFPT1, MALL, MYL12A, METAP1, GAB1, CHMP2B, MRPL42, LY75-CD302, APC, EMC3, H4C11, PDE7A, CDK4, CAP1, CYFIP1, AMD1,
VHL, ZNF91, STAM, DPAGT1, PDAP1, ACTR1A, MED1, UGT1A5, ATP2B1, RBM33, PSIP1, PPIL1, PPP2R5C, ENAH, SLC7A5, TRPM7, GSK3B, LIPM, CPSF4, CHMP5, DNMT1, RAB7A, NMT1, NUP35, HIGD1A,
BDP1, NDUFAF6, ABLIM1, TMEM68, DNAJB6, IMPDH2, TELO2, PRAMEF7, ACSL3, RERE, BAZ1B, UBE2D2, TIPARP, MCTS1, SFSWAP, ACOX1, VCX2, UBE2H, EFR3A, EIF4G2, SUGT1, TAF1D, SOS1, H2AC1, TBCC,
PGK1, RGP1, INTS5, CARS2, KRTAP9-2, MED12, RBM18, HEXB, DHRS7C, CCNC, ZNF577, MLST8, PARD6B, USP18, CNOT1, ATP6V0E1, OGDH, RPN1, NMNAT1, PTPN1, MYH9, PALS2, POT1, RTEL1, BPTF,
UBE2N, VTA1, NLRP7, PHGR1, C11orf65, PDCD5, CMC1, TYMS, PPAT, NPNT, CFAP20, SLTM, GLRX2, MFSD8, BTF3, RSPH10B, LRRC57, C12orf56, DUSP4, EAPP, CEP85, RFC1, HNRNPM, CFL1, ANKFY1,
RNF40, NOP2, MAEA, TRIM37, C1D, ZNF844, PTK6, MIF4GD, C12orf75, TIMM23, NAMPT, MOB4, CIMIP1, PPIE, BAMBI, NOL11, MED29, SORL1, AP1AR, SLC25A38, ACIN1, H2AB1, NDC1, HSF2, KRTAP4-12,
BUD13, DYM, STN1, MAU2, BZW2, NUMA1, ZNF814, CALM2, DDA1, GLS, SART1, DLEC1, SMG7, SUPT7L, MECOM, KPNA2, RPAIN, RIC1, PGAM1, DET1, RFK, NOC3L, PRCC, POU5F1, PIGW,
HEMGN, DROSHA, YTHDF2, PAICS, ARPC2, H2BC5, PSMD8, CORT, DDX11, KNTC1, ITPK1, ABCG2, MEIG1, MAPK14, DAP, HGS, RPL10, MTA3, UBA3, ASCC3, TRAF2, ZMYM2, C5orf58, SUPT20H, ABHD13,
RAB6A, KYNU, CAB39, SRP14, RWDD1, ORC5, ZRSR2, HIRA, TCF7L2, RSRC2, POM121, PTPN20, XRN1, RFPL4AL1, MED23, YPEL5, ZNF443, IPPK, PARP15, RGPD2, ATL1, MET, CTNNB1, FAF2, WAC,
RRP36, WDR48, HAPSTR1, ACOT6, CDCA3, LOC152586, HSP90B1, TMEM167A, CCT8L2, COX19, KCNJ6, EEF1G, PIGC, EPC1, GID8, XKR3, CMTR1, HIBCH, EDF1, CYRIB, ACO2, IPO7, RAB1A, PEX13, VPS37A,
CEP290, EP400, FZD5, HYCC2, PPARG, HSPD1, POU5F1B, ANKRD34B, INTS10, ALX4, TMSB15A, ANGPTL5, TAF8, DDX51, RSPH9, LSM10, UGT1A8, HNRNPCL1, SLC39A10, GNB1L, CNOT2, TUBG2, HNF1A, SUZ12, TAF1L,
HLTF, CHKA, GOLT1B, H3C1, VPS53, FLI1, THG1L, ARMC5, FAM133B, SUPT4H1, EDC4, CAD, TFG, DSEL, BRAP, STX5, ANKIB1, NELFA, ZC3H13, LMO7DN, AGAP6, RBM28, HMGB3, COP1, PPT2,
CD244, ZCRB1, ENTPD7, ADAR, ANLN, GAPDH, NFYB, HIKESHI, ABCA6, ZMAT2, WFDC11, RSPRY1, IQCB1, ZNF431, ACTR3, SNRNP48, MKRN2OS, MMGT1, TADA2B, CABIN1, CCDC86, PAXIP1, VMA12, LGR4, ANXA8L1,
PPP4R2, MAGEA2, IREB2, LRRC49, BIRC2, DRD5, ST7, PIWIL3, LOC101059918, UBIAD1, FPGS

Gene list: ESO-51
